# PMC9385964-Table2.docx-0-ARID2 ARID2

Organism: Homo sapiens
Source: Enrichr library Rummagene transcription factors
Set type: gene sets mined from supplementary tables of open-access papers
Resource: https://rummagene.com/

Genes (14):
- CBL (Cbl proto-oncogene)
- CTNNB1 (catenin beta 1)
- ERBB3 (erb-b2 receptor tyrosine kinase 3)
- FGFR4 (fibroblast growth factor receptor 4)
- H3C13 (H3 clustered histone 13)
- H3C14 (H3 clustered histone 14)
- H3C15 (H3 clustered histone 15)
- JAK2 (Janus kinase 2)
- MEN1 (menin 1)
- MYCN (MYCN proto-oncogene, bHLH transcription factor)
- POLR2A (RNA polymerase II subunit A)
- RANBP2 (RAN binding protein 2)
- SMO (smoothened, frizzled class receptor)
- USP8 (ubiquitin specific peptidase 8)

Study: PMC9385964
